RTN4IP1 (Homo sapiens): relations recorded in curated interaction databases

RTN4IP1 interacts with AARS2 (BioGRID) [PMID 34079125]; ACAD9 (BioGRID) [PMID 32877691]; ARFGAP3 (IntAct/BioGRID) [PMID 32296183]; ATP5F1D (IntAct/BioGRID) [PMID 28514442, 33961781]; AUH (BioGRID) [PMID 32877691]; BLVRA (IntAct/BioGRID) [PMID 26186194, 28514442, 33961781]; C15orf48 (BioGRID) [PMID 27499296]; C1QBP (BioGRID) [PMID 32877691]; CALCOCO2 (BioGRID) [PMID 25416956]; CBFA2T3 (BioGRID) [PMID 32296183]; CCDC90B (BioGRID) [PMID 32877691]; CDC42EP4 (IntAct/BioGRID) [PMID 26186194, 28514442, 33961781]; CENPK (IntAct/BioGRID) [PMID 32296183]; CLPP (BioGRID) [PMID 31056398, 32628020]; CNTROB (IntAct/BioGRID) [PMID 26496610]; COQ9 (BioGRID) [PMID 27499296]; COX8A (BioGRID) [PMID 34079125]; CS (BioGRID) [PMID 32877691, 34079125]; CTAG1A (IntAct/BioGRID) [PMID 32296183]; CTAG1B (IntAct/BioGRID) [PMID 32296183]; DNAJA3 (BioGRID) [PMID 33957083]; ERMN (IntAct/BioGRID) [PMID 32296183]; EXOC7 (IntAct/BioGRID/HPRD) [PMID 16189514]; FASTKD5 (BioGRID) [PMID 32877691]; FOXRED1 (IntAct/BioGRID) [PMID 28514442, 33961781].
RTN4IP1 interacts with GATD3 (BioGRID) [PMID 32877691]; GFM1 (BioGRID) [PMID 32877691]; GGA2 (IntAct/BioGRID) [PMID 32296183]; GRSF1 (BioGRID) [PMID 29395067, 32877691]; HDX (IntAct/BioGRID) [PMID 32296183]; HEXIM1 (IntAct/BioGRID) [PMID 26186194, 28514442, 33961781]; HINT2 (BioGRID) [PMID 32877691]; HNF4A (BIND) [PMID 14988562]; HSPD1 (IntAct/BioGRID) [PMID 29568061]; IMMP2L (IntAct/BioGRID) [PMID 31617661]; LETMD1 (IntAct/BioGRID) [PMID 26186194, 28514442, 33961781]; LONP1 (BioGRID) [PMID 32877691]; LRPPRC (BioGRID) [PMID 32877691]; MARCHF5 (IntAct/BioGRID) [PMID 32296183]; MCU (BioGRID) [PMID 32877691]; MCUB (BioGRID) [PMID 32877691]; MCUR1 (BioGRID) [PMID 32877691]; MDH2 (BioGRID) [PMID 32877691]; METTL15 (BioGRID) [PMID 32877691]; METTL17 (BioGRID) [PMID 32877691]; MGST3 (IntAct) [PMID 29568061]; MRM1 (BioGRID) [PMID 29568061]; MRPL11 (BioGRID) [PMID 32877691]; MRPL50 (IntAct/BioGRID) [PMID 26496610]; MRPS12 (BioGRID) [PMID 32877691].
RTN4IP1 interacts with MRRF (BioGRID) [PMID 32877691]; MTERF3 (BioGRID) [PMID 32877691]; MTIF2 (BioGRID) [PMID 32877691]; MTRES1 (BioGRID) [PMID 32877691]; MTRF1 (BioGRID) [PMID 32877691]; MTRF1L (BioGRID) [PMID 32877691]; MTRFR (BioGRID) [PMID 32877691]; PDE12 (BioGRID) [PMID 33961781]; PDHA1 (BioGRID) [PMID 34079125]; PDK1 (IntAct/BioGRID) [PMID 29568061]; PLK2 (IntAct/BioGRID) [PMID 26496610]; PMPCA (BioGRID) [PMID 32877691]; PMPCB (BioGRID) [PMID 32877691]; PPP1R8 (IntAct/BioGRID) [PMID 32296183]; PPTC7 (IntAct/BioGRID) [PMID 28514442, 33961781]; PYM1 (IntAct/BioGRID) [PMID 21516116, 25416956, 32296183]; RELA (BioGRID) [PMID 32296183]; RHOG (BioGRID) [PMID 31871319]; RTN4 (BIND/BioGRID/HPRD) [PMID 12067236]; RTN4R (HPRD) [PMID 12160746]; RUNX1T1 (IntAct/BioGRID) [PMID 32296183]; SASS6 (IntAct/BioGRID) [PMID 26496610]; SCAF1 (IntAct/BioGRID) [PMID 32296183]; SMURF2 (IntAct/BioGRID) [PMID 32296183]; SORBS1 (IntAct/BioGRID) [PMID 32296183].
RTN4IP1 interacts with SSBP1 (BioGRID) [PMID 32877691]; TACO1 (BioGRID) [PMID 32877691]; TBRG4 (BioGRID) [PMID 32877691]; TEFM (BioGRID) [PMID 32877691]; TFAM (BioGRID) [PMID 32877691]; TMEM70 (BioGRID) [PMID 32877691]; TRAP1 (BioGRID) [PMID 34079125]; TRIM67 (BioGRID) [PMID 36215168]; TRMT61B (IntAct/BioGRID) [PMID 29568061]; TRUB2 (BioGRID) [PMID 32877691]; TSFM (BioGRID) [PMID 32877691]; UQCRFS1 (BioGRID) [PMID 33961781]; VWA8 (BioGRID) [PMID 32877691]; WBP11 (IntAct/BioGRID/HPRD) [PMID 16189514]; WWTR1 (IntAct/BioGRID) [PMID 32296183]; ZYX (IntAct/BioGRID) [PMID 21516116, 25416956, 29892012, 31515488, 32296183].